Structure: basement membrane of epithelium
Species: Mus musculus
Database: Alliance of Genome Resources curated wild-type expression
Identifier: EMAPA:38031
Parent terms: is a basement membrane; part of epithelium
Aspect: anatomical structure

Genes expressed here (27):
- Agrn (agrin): (TS22, immunohistochemistry) PMID:15623520; (TS26, immunohistochemistry) PMID:15623520
- Col4a1 (collagen, type IV, alpha 1): (TS28, immunohistochemistry) PMID:21203896
- Fgf8 (fibroblast growth factor 8): (TS18, immunohistochemistry) PMID:21924961; (TS21, immunohistochemistry) PMID:21924961
- Fn1 (fibronectin 1): (TS28, immunohistochemistry) PMID:376373
- Fras1 (Fraser extracellular matrix complex subunit 1): (TS22, immunohistochemistry) PMID:15623520; (TS22, immunohistochemistry) PMID:17596926
- Frem1 (Fras1 related extracellular matrix protein 1): (TS22, immunohistochemistry) PMID:17596926
- Frem2 (Fras1 related extracellular matrix protein 2): (TS22, immunohistochemistry) PMID:17596926
- Frem3 (Fras1 related extracellular matrix protein 3): (TS22, immunohistochemistry) PMID:17596926
- Hmcn1 (hemicentin 1): (TS22, immunohistochemistry) PMID:36007682; (TS28, immunohistochemistry) PMID:34504132
- Hspg2 (perlecan (heparan sulfate proteoglycan 2)): (TS28, immunohistochemistry) PMID:22222602; (TS21, immunohistochemistry) PMID:21924961; 1 more
- Itga6 (integrin alpha 6): (TS27, immunohistochemistry) PMID:8937744
- Itgb4 (integrin beta 4): (TS25, immunohistochemistry) PMID:21844209
- Lama1 (laminin, alpha 1): (TS22, immunohistochemistry) PMID:8719886; (TS25, immunohistochemistry) PMID:8719886
- Lama2 (laminin, alpha 2): (TS24, immunohistochemistry) PMID:9728058; (TS25, immunohistochemistry) PMID:8719886; 3 more
- Lama5 (laminin, alpha 5): (TS22, immunohistochemistry) PMID:15623520
- Lamb1 (laminin B1): (TS22, immunohistochemistry) PMID:18559345
- Lamb3 (laminin, beta 3): (TS28, immunohistochemistry) PMID:7898049
- Lamc1 (laminin, gamma 1): (TS21, immunohistochemistry) PMID:22222602; (TS28, immunohistochemistry) PMID:22222602; 3 more
- Lamc3 (laminin gamma 3): (TS21, immunohistochemistry) PMID:22222602; (TS25, immunohistochemistry) PMID:22222602; 2 more
- Matn4 (matrilin 4): (TS28, immunohistochemistry) PMID:11279097
- Nid1 (nidogen 1): (TS27, immunohistochemistry) PMID:21931569; (TS22, immunohistochemistry) PMID:9043083; 4 more
- Nid2 (nidogen 2): (TS22, immunohistochemistry) PMID:36007682
- Pdgfa (platelet derived growth factor, alpha): (TS20, immunohistochemistry) PMID:7649812
- Pdgfra (platelet derived growth factor receptor, alpha polypeptide): (TS21, immunohistochemistry) PMID:7649812
- Sema3f (sema domain, immunoglobulin domain (Ig), short basic domain, secreted, (semaphorin) 3F): (TS21, immunohistochemistry) PMID:21924961; (TS18, immunohistochemistry) PMID:21924961
- Tnc (tenascin C): (TS23, immunohistochemistry) PMID:9482226; (TS28, immunohistochemistry) PMID:34504132; 3 more
- Vcan (versican): (TS23, immunohistochemistry) PMID:26385570
